Organism: Rattus norvegicus
Source: Gene Ontology annotations
Aspect: cellular component
Evidence codes: IEA electronic annotation; ISO sequence orthology

Genes annotated directly (5):
- Acad9 (acyl-CoA dehydrogenase family, member 9): part of, ISO
- Ecsit (ECSIT signaling integrator): part of, IEA; ISO
- Ndufaf1 (NADH:ubiquinone oxidoreductase complex assembly factor 1): part of, IEA; ISO
- Tmem126b (transmembrane protein 126B): part of, IEA; ISO
- Tmem186 (transmembrane protein 186): part of, ISO

GO term: mitochondrial complex I intermediate assembly complex
A protein complex involved in mitochondrial respiratory chain complex I (MCI) assembly. The mitochondrial complex I intermediate assembly (MCIA) complex is an inner mitochondrial membrane complex required for the aggregation, arrangement and bonding together of the subunits of the ND2-module of MCI. In humans, the MCIA complex is formed from NDUFAF1, ACAD9, ECSIT, TMEM126B, TMEM186 and COA1.
Identifier: GO:0160295
Synonyms: MCIA complex; mitochondrial CI assembly complex
Parent terms: is a inner mitochondrial membrane protein complex
